Organism: Homo sapiens
Source: Enrichr library BioPlex 2017
Set type: proteins that physically interact with the named protein or belong to its complex
Resource: http://bioplex.hms.harvard.edu/

Genes (25):
ARL3, C12orf75, CAPN15, FAM13A, FMNL2, GNAT2, HECTD4, LIMK2, LZTS1, LZTS2, MACIR, NISCH, NOCT, NPHP3, PALD1, PDE8A, PDE9A, PRKG2, PSKH1, PSKH2, RFTN1, RNF34, RSPRY1, SPDEF, UNC119B

Gene list: UNC119
